Structure: M.drpaa
Species: Caenorhabditis elegans
Database: WormBase anatomy annotations
Description: post-embryonic cell of pedigree M.drpaa, only present in male.
Identifier: WBbt:0007174
Parent terms: is a post-embryonic cell; is a male sex myoblast

Genes expressed here (5):
- ceh-34 (Homeobox protein ceh-34): WBPaper00033137
- cye-1 (G1/S-specific cyclin-E): WBPaper00005708
- dig-1 (Mesocentin): WBPaper00028377
- egl-15 (Myoblast growth factor receptor egl-15;receptor protein-tyrosine kinase): WBPaper00024207
- unc-73 (CRAL-TRIO domain-containing protein;DH domain-containing protein;Rho guanine nucleotide exchange factor 26;Triple functional domain protein): WBPaper00003027
